Organism: Homo sapiens
Source: Enrichr library Rummagene kinases
Set type: gene sets mined from supplementary tables of open-access papers
Resource: https://rummagene.com/

Genes (910):
ANGPTL4, KCTD11, ABHD5, STEAP1, GAB4, MDFIC, ROR1, PRSS35, CORO2A, DPP7, AGL, TLE2, SGCD, CACNA1S, MEF2C, PPP1R3A, ZNF219, MYO18B, BCL6, SPOCK1, ABCC9, FAR2, FAM180A, NR4A3, SORT1,
INSYN1, WIPF3, DOCK5, CRACD, PKDCC, CTSF, QRICH2, CYP51A1, CTXN3, ENTREP1, AUTS2, P4HA3, ASB16, GMPR, DTX4, GNAS, MARVELD2, ABHD4, TMEM182, CTDSPL, ADAP1, WIPF1, ISM1, SST, PER1,
RILP, CYP21A2, CRH, SLC1A1, PID1, ITGA6, FMOD, CACNA1C, CAMK2A, SHISA4, SVIL, TNXB, IGSF10, DAB1, S100A13, ARHGEF3, MYBPC1, UBE2QL1, FLYWCH1, ADCY7, CD36, WHR1, GPR75, NR4A2, ABCC3,
DCUN1D2, CNTNAP1, COL18A1, INHBA, CGN, ACER2, CACNG1, SOD2, MYOM2, FZD9, PTPN14, ITGA11, CEND1, TNS3, MYCLP1, TMEM132D, MYL1, C1R, RAB23, DAB2, SYPL2, MOCOS, MT2A, SOX11, ABLIM3,
CADM4, SDK2, KCNC4, FAM229A, NDFIP2, HTR2A, IRS2, RIMS2, CECR2, GINM1, PITPNM3, FDPS, ZFP1, LRAT, KCNK12, OTULINL, NEURL2, CADPS, LIMS2, PDE5A, DRAM1, SREBF2, RRAGD, SPINT3, GAB2,
SYNPR, BEAN1, MATCAP2, MYOZ2, SEMA5A, SFRP5, MYH2, MYO5B, WT1, FAM3C, TLR4, CAMK2N2, BSN, SIRT3, CALCRL, INSIG1, FBXO32, NR4A1, WASF3, ST6GAL2, INHBB, FAIM2, STON1, IGFBP7, KCNA6,
MEDAG, ASXL3, SLMAP, SCUBE2, TENT5B, NOD1, WWTR1, RIMBP2, LRIG1, B3GNT8, IL1R1, KSR1, MFAP2, DKK3, KCTD20, CYTIP, TMTC2, CTSK, SULT1A3, FBXO44, CPT1A, C8G, NOS1, SERTAD4, KLF15,
TRIM54, COLEC12, ENPP5, ABLIM2, C3, PLN, NPDC1, PHLDB1, GPNMB, CPZ, SEMA6A, TNNC2, SAMD15, PDK4, MGP, CAVIN4, RGS9, SMIM5, CSRP3, RAPGEF4, SV2C, ISLR, CACNG4, HMGCR, TOR1B,
KIAA1671, GALNT18, ADAMDEC1, MYH7, C1QTNF5, BHLHE41, ZNF3, APOD, SNTB1, TRPM6, ITPR3, EYA3, CDKL1, CD55, SNED1, PTPRM, AMPD1, RNF168, REEP1, NOTCH2, FITM2, SERPING1, EGR1, ADGRL3, GATM,
GRINA, CAMK2B, TSPAN13, QTMAN, ZBTB8A, TNNT2, EGR3, CYP4V2, KANK1, ZFHX2, EPPK1, MYH11, FZD6, SPP1, IL27RA, SYNPO2L, IQANK1, SOX6, TIMP2, MAN2B1, GDAP1L1, CDH1, PKIA, CCN2, ARPP21,
PERP, TMBIM1, SNX24, IGF1, SOBP, MYH6, IP6K3, TTC9, ERBB3, DUSP22, VAMP1, CCL2, EGR2, RGS14, MCOLN3, FGF10, PITPNM2, TRIM55, INPP5K, HIF1A, ODAD3, OXT, ZFPM1, CA2, RECK,
ANTXR1, CHRD, RHBDL1, ATP9A, DCLK2, CNOT12, LTBP1, CYP21A1P, HSD17B14, LDLRAD4, CD274, TNNI1, FAM13B, VEGFB, MYPN, ABHD16B, JMY, TTC9B, PLA2R1, ANKRD2, JAM2, FNIP2, APBB1IP, NKAIN3, RABGEF1,
ANGPTL2, IGSF3, MYL11, NTNG2, SLC36A1, PKD2, NRBP2, CTSL, ZNF106, GABRB2, TENM3, ANPEP, SNX29, SULT1A2, RSPO1, SULT1A1, BMAL2, MNMIP1, NID2, NUDT4, SLN, PPM1E, HSPA1A, CABLES1, TRPA1,
FGR, THBS3, CYP39A1, AEBP1, CFB, TMOD2, APBA1, C4A, PTGES, TXLNB, CAPN3, AOC2, ARSK, MAPK11, LY6G6C, AHR, SACK1G, GPR17, RGL3, PNPLA1, DSG2, CTNS, MYRF, PPL, XDH,
SMOC2, UBE2L6, LTBP4, ST3GAL5, SORBS1, DPYSL5, NYAP1, GLIS2, TFR2, NT5M, TRAPPC9, HHAT, MYOZ3, DHCR7, APOBEC2, TGFBR3, CCKAR, ARSG, TMEM38A, ANXA8, FN1, TMEM98, SERPINF1, CCL5, COL6A5,
TMEM158, SCN3B, ITGA4, EML5, GFRA3, CRTAC1, SIPA1L1, IL1RAP, THPO, RASGRF2, MASP1, MGAT4A, PTPN5, ABLIM1, ADCY6, VWF, C4B_2, SFRP4, LRP1, SYNJ2, MYO10, ZNF853, APBB2, TNXA, SELENOP,
HNF4G, MYOT, FDFT1, SEMA3E, BDKRB2, PLXNA4, SLC44A3, MDM2, PTPRU, FOXO1, ASB14, C1QTNF2, OAF, MPPED2, CCDC3, RASL11B, NFATC4, MYLK2, SLC4A3, MFAP5, MARVELD1, FAT3, PEAR1, ANGPTL1, NCKAP5,
ENPP1, SNX29P2, ADK, AVIL, BRPF3, BOC, CD302, TEX14, AMDHD2, PPIP5K1, ST8SIA2, PRR22, HCRTR1, PLEKHA4, NGF, LRCH1, PDLIM3, VAV3, NKD1, CALCA, GPX3, GDAP1, PKD1, PITX3, STRIP2,
CNNM2, MAP3K8, FNDC1, B3GNT2, YPEL4, EEPD1, PHLDB3, JAZF1, AIF1L, RNF217, PLPP1, SMPDL3A, DNAJB4, STRA6, STEAP2, RFLNB, PPP1R1B, BACE2, PLEKHA7, TMEM108, SH3RF3, TMEM278, ELMO1, SCRN1, NRCAM,
GPR153, RAB40A, LGI2, RANBP9, STK17B, MRLN, ACKR3, DEPP1, LDB3, COL16A1, PEX5, AOC3, FAM43A, DHCR24, TNS1, ZNF618, LENG9, VGLL2, PRR16, CCER2, CRABP2, GNG7, TACC2, EREG, RBFOX1,
SHANK1, MYCL, ELOVL2, SGCG, ANKRD23, F5, PHTF2, AMY1A, RAPGEF1, PCDHGA3, TNPO2, PPP1R42, PLD1, SMAD2, MEGF9, C1QTNF1, ZMAT3, CST6, HECTD2, HSPB8, INCA1, AFAP1L1, SLC35E4, SYNGR1, PPP1R13L,
NEGR1, PCSK6, KDM7A, CTSB, TRIM31, ADAMTS6, KIFC2, MYH3, NDRG1, TP63, MEI1, ATP2A1, SVEP1, TNN, MYBPH, LGR5, GJD2, C2, LVRN, C4B, CDK5R1, HSPB2, PMEPA1, PRNP, SNAP91,
TSHZ2, XYLT1, RAB40AL, ARL4D, NUPR1, HIPK4, ADAMTSL2, SCD, SLIT3, TRIM63, KIF26B, ABTB2, CHCHD6, GRAMD1B, PODNL1, TBC1D24, PTX3, CPT1B, OSBPL3, MACF1, IDUA, PYGM, ABHD15, CPM, MRGPRF,
ARHGAP44, PRR7, MT1X, KHDRBS3, BEST3, CELA3B, INA, BAIAP2L1, TNNT1, DTNA, GATA6, TBC1D2, ALDH1A1, CBLN3, MTSS1, SERTM1, RNASE13, KBTBD3, PTGS1, BMP6, ATRNL1, PEG3, CCDC9B, PVR, OSTM1,
LMOD2, FGF2, TMEM132A, ITGB5, STK38, GNPTAB, THRB, KHK, ARHGEF28, GRK5, OXTR, SLC43A2, ABRA, CDH6, HRCT1, SC5D, USP53, MYL2, CFAP70, DACT1, SCG5, PROSER2, PANK1, FGF18, LRRC4,
ARAP1, ADAMTSL4, ACKR4, ABCA6, TAGLN3, CREB3L2, SACK1H, TNNT3, RAB15, DRC9, NECTIN4, AMY1B, RUBCNL, FILIP1, RNF227, MTURN, CTF1, ABCA3, ACAN, ITGA2, SLC12A7, BCL2L11, ARAP2, MTTP, CSRP2,
RYR1, GRIN2C, PDGFC, CTSH, TIMP3, WFDC1, CCSER2, PNRC1, IGFALS, MST1R, MYL6B, CES2, CD9, HIPK3, DOCK3, COL12A1, KIAA0408, QSOX1, CSPG4, UAP1L1, SLC25A42, PDPN, ULK2, SULT1A4, MYOZ1,
ITGBL1, PDE4DIP, R3HDML, NEB, SGK1, CASQ2, SFRP1, EPS8L2, NPNT, TMEM132B, CLYBL, FSD2, NRAP, MYBPC2, KIAA0040, TLE1, CFH, ZFP36, TNNC1, C1S, LMOD3, KALRN, AHNAK2, PTGS2, CD247,
RGMA, GRIP2, MYO1C, THBS4, NEURL1, PAMR1, BMP4, TFAP2A, STEAP1B, PTGFR, CKM, S1PR3, SLC6A16, AFF1, ANXA8L1, RAB3IL1, FOSB, SLC25A23, PMEL, KCNN1, AMY1C, CTNNB1, LLGL2, PRKAG3, CASZ1,
DPP4, PRSS8, INPP4B, S100A1, CLMP, AMY2B, RUSC2, OBSCN, CHN2, GFPT2, LDLR, COX7A1, KCNN2, PRAG1, MFRP, PMP22, SHBG, MAFF, MFSD6, PCDHAC2, ACSS2, ITGAV, FAM20A, GAS6, KLF5,
GNAL, SYNPO, EGFL7, TNFSF18, AMIGO1, CIDEC, PPP2R2B, ELOVL7, LRRC55, APC2, STON1-GTF2A1L, HMGCS1, TNNI2, PCDH20, MAP3K7CL, ME3, STAB1, PRKG1, SEMA3C, BEND6, MAPK13, EXOSC9, MMP2, SMPD1, SLC66A3,
DDX25, YPEL2, ZBTB47, ASB5, MB21D2, SLC16A12, REV3L, PLPP3, RARRES2, MYL3, NOX4, THEMIS2, NPR3, FAP, CTSV, ADAMTSL1, HJV, MYO16, CELA3A, AMY2A, VASH1, GANC, SHISA2, GAA, ADAMTS16,
CDH11, GPRC5A, DDAH2, KCTD12, ARSA, FZD7, RAP1GAP2, KCNJ11, ADAMTS17, JPT1, CCN4, KLHL31, CCDC88C, DBNDD2, SPSB3, CAV2, NID1, TTR, PODN, SMYD1, PGM2L1, COL5A3, TMEM63A, MYH8, LYRM7,
PDLIM5, AGMO, IL17RC, KCTD7, CALHM5, MAP3K6, BPGM, EFEMP1, HSPB3, THBS2, ANKRD44, VNN1, CPE, TSPAN33, F3, RNPEPL1, DUSP28, LSS, GABRA2, KCNMA1, CACNA1G, PLXDC2, ABCA2, REP15, MAF,
SDK1, DNAI4, ARL15, CLIC5, RAB40B, H1-2, SNX33, COL8A1, LINGO1, CCBE1, KLF11, FZD1, KLF13, SPTB, SEL1L3, PFKFB3, HSF4, FKBP5, PRSS23, JPH1, PARD3B, MYO5C, N4BP3, ADGRD1, ACTN2,
ERG, GLCE, MLXIPL, LBH, STX1A, CMYA5, EGLN3, LIMCH1, RGS4, LOXL4, PRICKLE2, MYF6, RNF144B, MSMO1, GABRB3, EPHX2, EMP1, COL6A6, ANKRD31, ELOVL5, GPD1L, HRC, RNF34, MYL4, SQLE,
TBX15, CDH10, HTR1B, DLK2, NR3C2, FNDC3B, PDE3A, SEMA3B, JCAD, HHATL

Gene list: PMC8685427-DataSheet6.XLSX-DEGs Up In DM inputvsGM Input-Gene Name DMPK
Study: PMC8685427
